Organism: Rattus norvegicus
Source: Gene Ontology annotations
Aspect: molecular function
Evidence codes: IBA biological aspect of ancestor; IDA direct assay; IEA electronic annotation; ISO sequence orthology; TAS traceable author statement

Genes annotated directly (1):
- Khk: enables, IDA PMID:8471037; TAS PMID:8471037; IEA; IBA; 1 more

GO term: ketohexokinase activity
Catalysis of the reaction: ATP + D-fructose = ADP + D-fructose 1-phosphate.
Identifier: GO:0004454
Parent terms: is a phosphotransferase activity, alcohol group as acceptor; is a carbohydrate kinase activity
